Set: Left Ventricular Noncompaction
Species: Homo sapiens
Database: Enrichr library GeDiPNet 2023
Set type: genes associated with a disease
Resource: http://gedipnet.bicnirrh.res.in/

Genes (25):
- LMNA (lamin A/C)
- TTN-AS1 (TTN antisense RNA 1)
- SCN5A (sodium voltage-gated channel alpha subunit 5)
- PRDM16 (PR/SET domain 16)
- TRIM8 (tripartite motif containing 8)
- NONO (non-POU domain containing octamer binding)
- TPM1 (tropomyosin 1)
- MYH7B (myosin heavy chain 7B)
- TTN (titin)
- DTNA (dystrobrevin alpha)
- SDHA (succinate dehydrogenase complex flavoprotein subunit A)
- LDB3 (LIM domain binding 3)
- COA6 (cytochrome c oxidase assembly factor 6)
- SDHD (succinate dehydrogenase complex subunit D)
- PKP2 (plakophilin 2)
- MYH7 (myosin heavy chain 7)
- PLEKHM2 (pleckstrin homology and RUN domain containing M2)
- MIB2 (MIB E3 ubiquitin protein ligase 2)
- ACTC1 (actin alpha cardiac muscle 1)
- MYBPC3 (myosin binding protein C3)
- SDHAF1 (succinate dehydrogenase complex assembly factor 1)
- VCL (vinculin)
- MIB1 (MIB E3 ubiquitin protein ligase 1)
- TNNT2 (troponin T2, cardiac type)
- MIPEP (mitochondrial intermediate peptidase)
